Gene set: GOBP_L_LEUCINE_IMPORT_ACROSS_PLASMA_MEMBRANE
Species: Homo sapiens
Database: MSigDB 2026.2.Hs, GO biological process
Description: L-leucine import across plasma membrane
Exact source: GO:1903801

Members (6):
SLC3A2, SLC43A1, SLC43A2, SLC7A4, SLC7A5, SLC7A8
